Organism: Candida tropicalis MYA-3404
Source: Gene Ontology annotations
Aspect: biological process
Evidence codes: IEA electronic annotation

Genes annotated directly: acts upstream of or within, IEA (44):
BCY1, BMH1, CBK1, CPH2, CSH3, CTA8, CTRG_01442, CTRG_04858, CTRG_05667, CWT1, CYR1, ESS1, GPR1, GSH2, GZF3, HAP5, HGT4, HMS1, HOG1, HSP104, HSP60, HSP70, HSP90, KEX2, MDS3,
MKC1, MNN9, MSB2, MYO2, OCH1, PCL1, PHO81, RAS1, RFX2, SMT3, SNF5, SRV2, SSK1, STP2, TPS1, TPS2, TRR1, UBI4, ZCF13

Further genes annotated to more specific terms (2):
- CNB1 (calcineurin regulatory subunit B)
- HSP21 (Hsp21p)

GO term: cellular response to heat
Any process that results in a change in state or activity of a cell (in terms of movement, secretion, enzyme production, gene expression, etc.) as a result of a heat stimulus, a temperature stimulus above the optimal temperature for that organism.
Identifier: GO:0034605
Synonyms: cellular response to heat stress
Parent terms: is a response to heat; is a cellular response to stress
Child terms with annotated genes: cellular heat acclimation (3)
